Organism: Mus musculus
Source: miEAA, miRTarBase mature

microRNAs (3):
mmu-miR-324-3p, mmu-miR-425-5p, mmu-miR-9-5p

microRNA set: Usp46
